Organism: Homo sapiens
Source: Enrichr library Rummagene transcription factors
Set type: gene sets mined from supplementary tables of open-access papers
Resource: https://rummagene.com/

Genes (69):
- CDH13 (cadherin 13)
- BBX (BBX high mobility group box domain containing)
- SATB1 (SATB homeobox 1)
- ALDH18A1 (aldehyde dehydrogenase 18 family member A1)
- TSPYL4 (TSPY like 4)
- NFIL3 (nuclear factor, interleukin 3 regulated)
- PEG3 (paternally expressed 3)
- LSM14B (LSM family member 14B)
- MAZ (MYC associated zinc finger protein)
- PCDH1 (protocadherin 1)
- ACTN4 (actinin alpha 4)
- SDC2 (syndecan 2)
- DHRS3 (dehydrogenase/reductase 3)
- NAV1 (neuron navigator 1)
- LRRN4 (leucine rich repeat neuronal 4)
- KCNK1 (potassium two pore domain channel subfamily K member 1)
- FLNA (filamin A)
- PPM1L (protein phosphatase, Mg2+/Mn2+ dependent 1L)
- DGAT1 (diacylglycerol O-acyltransferase 1)
- HOOK1 (hook microtubule tethering protein 1)
- PALLD (palladin, cytoskeletal associated protein)
- MSX1 (msh homeobox 1)
- FOXP4 (forkhead box P4)
- CCDC85C (coiled-coil domain containing 85C)
- ITM2C (integral membrane protein 2C)
- DSC2 (desmocollin 2)
- DLX2 (distal-less homeobox 2)
- HOXB5 (homeobox B5)
- ALG11 (ALG11 alpha-1,2-mannosyltransferase)
- ISL1 (ISL LIM homeobox 1)
- CREB3 (cAMP responsive element binding protein 3)
- CYP1A1 (cytochrome P450 family 1 subfamily A member 1)
- H1-10 (H1.10 linker histone)
- FEM1C (fem-1 homolog C)
- SULF2 (sulfatase 2)
- ZDHHC20 (zDHHC palmitoyltransferase 20)
- ACTN1 (actinin alpha 1)
- BMP4 (bone morphogenetic protein 4)
- NRP2 (neuropilin 2)
- RAB37 (RAB37, member RAS oncogene family)
- LYPD1 (LY6/PLAUR domain containing 1)
- THBS1 (thrombospondin 1)
- BTK (Bruton tyrosine kinase)
- GATA3 (GATA binding protein 3)
- ZNF746 (zinc finger protein 746)
- GAS7 (growth arrest specific 7)
- TAC3 (tachykinin precursor 3)
- CRABP2 (cellular retinoic acid binding protein 2)
- ADCY6 (adenylate cyclase 6)
- RHOB (ras homolog family member B)
- DDIT4 (DNA damage inducible transcript 4)
- PNRC1 (proline rich nuclear receptor coactivator 1)
- BAIAP2L2 (BAR/IMD domain containing adaptor protein 2 like 2)
- ZNF703 (zinc finger protein 703)
- MACROD1 (mono-ADP ribosylhydrolase 1)
- MARCKSL1 (MARCKS like 1)
- CCNI (cyclin I)
- TSPAN2 (tetraspanin 2)
- EPCAM (epithelial cell adhesion molecule)
- SH3KBP1 (SH3 domain containing kinase binding protein 1)
- GMPR (guanosine monophosphate reductase)
- MPPED2 (metallophosphoesterase domain containing 2)
- TWIST1 (twist family bHLH transcription factor 1)
- SMAD3 (SMAD family member 3)
- TNS3 (tensin 3)
- SEMA3F (semaphorin 3F)
- MET (MET proto-oncogene, receptor tyrosine kinase)
- TAGLN (transgelin)
- ASPSCR1 (ASPSCR1 tether for SLC2A4, UBX domain containing)

Gene set: PMC8390679-41467 2021 25186 MOESM5 ESM.xlsx-ISL1-Members Of The ISL1 Regulon As Identified By SCENIC ISL1
Study: PMC8390679
